abnormal meiosis
Rattus norvegicus, Rat Genome Database, Mammalian Phenotype annotations

anomaly in the process of nuclear division that results in gametes with one half the normal number of the original cell

Identifier: MP:0001930
Parent terms: is a abnormal gametogenesis; is a abnormal cell cycle

Genes whose perturbation gives this phenotype (1):
- Spata22 (spermatogenesis associated 22): PMID:23903057
